Organism: Mus musculus
Source: DoRothEA, low-confidence levels D and E
Confidence scale: A (highest, curated) to E (lowest, predicted from motifs or co-expression)

Confidence E, positive mode of regulation (11):
Riiad1, Fam162b, Lrrn4cl, Elovl7, Csn3, Cebpa, Irx6, Ackr3, Dmrt3, Eya1, Plin1

Transcription factor: Dmrt2 (doublesex and mab-3 related transcription factor 2)
